Organism: Homo sapiens
Source: Rat Genome Database Pathway Ontology annotations
Evidence codes: EXP inferred from experiment

Genes annotated directly: EXP from SMPDB (22):
ALDH2, PC, PDHA1, PDHB, LDHD, ME1, DLD, DLAT, LDHAL6A, AKR1B1, ACYP1, ACACA, ACOT12, PKLR, ACAT1, ACSS2, GRHPR, PCK1, ME2, HAGH, MDH1, GLO1

Pathway: pyruvate kinase deficiency of red cells pathway
An inherited disorder affecting the red blood cells, resulting from alteration in the pyruvate metabolic pathway and manifesting in hemolytic anemia.
Identifier: PW:0001706
Synonyms: hemolytic anemia due to red cell pyruvate kinase deficiency pathway; PK deficiency pathway; pyruvate kinase deficiency of erythrocyte pathway; pyruvate kinase deficiency pathway
Parent terms: is a inborn error of pyruvate metabolism pathway
